microRNA set: lung induction (GO:0060492)
Species: Rattus norvegicus
Database: miEAA, GO Annotations indirect mature

microRNAs (1):
- rno-miR-200a-3p
